Organism: Homo sapiens
Source: Gene Ontology annotations
Aspect: molecular function
Evidence codes: IEA electronic annotation; TAS traceable author statement

Genes annotated directly (3):
- IP6K1 (inositol hexakisphosphate kinase 1): enables, TAS; IEA
- IP6K2 (inositol hexakisphosphate kinase 2): enables, TAS; IEA
- IP6K3 (inositol hexakisphosphate kinase 3): enables, TAS; IEA

GO term: diphosphoinositol tetrakisphosphate kinase activity
Catalysis of the reaction: ATP + diphospho-1D-myo-inositol tetrakisphosphate = ADP + bis(diphospho)-1D-myo-inositol trisphosphate.
Identifier: GO:0052839
Synonyms: inositol diphosphate tetrakisphosphate kinase activity; PP-IP4 kinase activity
Parent terms: is a phosphotransferase activity, alcohol group as acceptor; is a inositol phosphate kinase activity
